Disease: pleural disease
Species: Xenopus tropicalis
Database: Alliance of Genome Resources disease annotations
Description: A thoracic disease which may involve inflammation of pleura, collection of air within the pleural cavity, abnormal collection of pleural fluid, abnormal growths on the pleura (pleural tumor) and pleural plaques. The main causes of pleural diseases including pleural effusions are congestive heart failure, malignancy, parapneumonic infections and pulmonary embolism.
Identifier: DOID:1532
Synonyms: disorder of pleura; non-neoplastic pleural disease; pleural diseases
Parent terms: is a lower respiratory tract disease
Child terms with annotated genes: pleurisy (19); pleural tuberculosis (9); pneumothorax (3); pleural empyema (1); pulmonary blastoma (3); Pleural Neoplasms (15); Chylothorax (2)
Evidence codes: IEA electronic annotation

Associated genes (7):
- mmp2 (matrix metallopeptidase 2): marker via orthology, IEA based on MMP2 (Hsa)
- mmp9.2 (matrix metallopeptidase 9 gene 2): marker via orthology, IEA based on MMP9 (Hsa)
- ada (adenosine deaminase): marker via orthology, IEA based on ADA (Hsa)
- ace (angiotensin I converting enzyme): marker via orthology, IEA based on ACE (Hsa)
- mif (macrophage migration inhibitory factor): marker via orthology, IEA based on MIF (Hsa)
- ada.2 (adenosine deaminase, gene 2): marker via orthology, IEA based on ADA (Hsa)
- ace2 (angiotensin converting enzyme 2): marker via orthology, IEA based on ACE2 (Hsa)

Further genes annotated to more specific terms (46):
chrna7 LOC100494903 mlh1 ptafr yy1 LOC105946938 bap1 hmox1 anxa1.3 fxr1 cxcl8a.2 elk3 nos2 alox5 dicer1 foxp3 fgf9 il7r nf2 emx2 smo itga9 kdm6a pla2g6 slc7a5
il1b serpine1 flcn prtn3 LOC100494743 anxa1 cxcl8b.2 ezh2 bdkrb2 csf3 esr1 ptgs2 fmr1 setd2 ada2 ncoa2 bpil frx1l tnf ccr2 tnc
